# regulation of hydrogen peroxide metabolic process (GO:0010310)

Organism: Danio rerio
Source: FishEnrichr library GO Biological Process GeneRIF Predicted zscore
Set type: genes predicted for the term from their co-expression with genes already linked to it

Genes (86):
abcc4, agt, aldh1l1, angptl3, apoa4b.1, cd180, cd2ap, cd36, cdo1, cldn15lb, cldnb, csf3a, cxadr, cxcl11.1, cxcl8a, cxcl8b.1, cyp3a65, dio1, dio2, dlx4b, eepd1, elovl2, enpp1, erbb3a, erbb3b,
esr2b, ezra, f10, fgf19, fn1b, foxa2, foxo1a, furina, gadd45aa, gpr132b, gpx4a, grhl1, grna, hamp, havcr1, hsd17b4, ifi30a, igf1, igfbp1a, igfbp2a, ihha, il1b, il6, irf7, kdm7aa,
leg1.1, leg1.2, lyn, mavs, mmp13a.1, mpeg1.1, mttp, myo5b, optn, osbpl2b, pllp, pmaip1, rbp4, rbp7a, rgs2, shbg, sigirr, slc16a7, slc26a2, slc26a3.1, slc34a2a, slc7a7, slco1d1, sod1, sting1,
tfa, tfr2, tlr5b, tm4sf4, tm4sf5, tnfa, tnfb, tnfrsf1a, trpv1, tspan36, ush1c
